HP_COMPLETE_ATRIOVENTRICULAR_CANAL_DEFECT
Homo sapiens, MSigDB 2026.2.Hs, Human Phenotype Ontology

Complete atrioventricular canal defect. A congenital heart defect characterized by a specific combination of heart defects with a common atrioventricular valve, primum atrial septal defect and inlet ventricular septal defect. [HPO_CONTRIBUTOR:DDD_dbrown, https://orcid.org/0000-0002-0736-9199, PMID:16722604]

Exact source: HP:0001674

Members (21):
- INTU (inturned planar cell polarity protein)
- FAAP100 (FA core complex associated protein 100)
- TRIO (trio Rho guanine nucleotide exchange factor)
- CDC45 (cell division cycle 45)
- JKAMP (JNK1/MAPK8 associated membrane protein)
- NKX2-6 (NK2 homeobox 6)
- CIROP (ciliated left-right organizer metallopeptidase)
- TBX1 (T-box transcription factor 1)
- PUF60 (poly(U) binding splicing factor 60)
- ACVR2B (activin A receptor type 2B)
- PTPN11 (protein tyrosine phosphatase non-receptor type 11)
- HYLS1 (HYLS1 centriolar and ciliogenesis associated)
- GATA6 (GATA binding protein 6)
- PRKACA (protein kinase cAMP-activated catalytic subunit alpha)
- WDPCP (WD repeat containing planar cell polarity effector)
- DAND5 (DAN domain BMP antagonist family member 5)
- GDF1 (growth differentiation factor 1)
- ZIC3 (Zic family zinc finger 3)
- IRX5 (iroquois homeobox 5)
- TBX5 (T-box transcription factor 5)
- NKX2-5 (NK2 homeobox 5)
